Disease: Rhabdomyolysis
Species: Homo sapiens
Database: Rat Genome Database disease ontology annotations
Description: Necrosis or disintegration of skeletal muscle often followed by myoglobinuria.
Identifier: DOID:9000884
Synonyms: Rhabdomyolyses
Parent terms: is a muscular disease
Child terms with annotated genes: myoglobinuria (6); TANGO2-related metabolic encephalopathy and arrythmias (2); Rhabdomyolysis, Cerivastatin-Induced (1); Progressive Early-Onset Encephalopathy with Episodic Rhabdomyolysis (1); Rhabdomyolysis 1 (1); Rhabdomyolysis 2 (1)
Evidence codes: EXP inferred from experiment; IAGP association of genotype and phenotype; ISO sequence orthology

Genes annotated directly (25):
- AHCY (adenosylhomocysteinase): IAGP from ClinVar PMID:16736098
- ALAS1 (5'-aminolevulinate synthase 1): ISO PMID:16846079
- ALOX5 (arachidonate 5-lipoxygenase): IAGP from ClinVar PMID:25741868
- ALPL (alkaline phosphatase, biomineralization associated): IAGP from ClinVar PMID:10332035
- BICD2 (BICD cargo adaptor 2): IAGP from ClinVar PMID:25741868
- CACNA1S (calcium voltage-gated channel subunit alpha1 S): IAGP from ClinVar PMID:25741868
- CFTR (CF transmembrane conductance regulator): IAGP from ClinVar PMID:12955726; IAGP from ClinVar PMID:16199547
- CPT2 (carnitine palmitoyltransferase 2): IAGP from ClinVar PMID:10090476
- CYP2C8 (cytochrome P450 family 2 subfamily C member 8): EXP from CTD PMID:15365880
- HADHA (hydroxyacyl-CoA dehydrogenase trifunctional multienzyme complex subunit alpha): IAGP from ClinVar PMID:10352164; IAGP from ClinVar PMID:25741868
- HAVCR1 (hepatitis A virus cellular receptor 1): ISO PMID:22937747
- HIVEP2 (HIVEP zinc finger 2): IAGP from ClinVar PMID:12527760
- HMOX1 (heme oxygenase 1): treatment, ISO PMID:21726176
- INS (insulin): EXP from CTD PMID:12243603
- MED27 (mediator complex subunit 27): IAGP from ClinVar PMID:25741868
- MT-CYB (mitochondrially encoded cytochrome b): IAGP from ClinVar PMID:10502593
- MYH3 (myosin heavy chain 3): IAGP from ClinVar PMID:16642020
- PFKM (phosphofructokinase, muscle): IAGP from ClinVar PMID:24033266
- PGK1 (phosphoglycerate kinase 1): IAGP from ClinVar PMID:28492532
- PGM1 (phosphoglucomutase 1): IAGP from ClinVar PMID:19625727
- PYGM (glycogen phosphorylase, muscle associated): IAGP from ClinVar PMID:25741868
- RYR1 (ryanodine receptor 1): IAGP from ClinVar PMID:28779239
- SBDS (SBDS ribosome maturation factor): IAGP from ClinVar PMID:12496757
- SCN4A (sodium voltage-gated channel alpha subunit 4): IAGP from ClinVar PMID:12562902
- TANGO2 (transport and golgi organization 2 homolog): IAGP from ClinVar; IAGP from ClinVar PMID:25741868

Further genes annotated to more specific terms (9):
MT-CO1, PGAM2, ATP2A2, TRAPPC2L, OBSCN, DMD, GSR, LDHA, LPIN1
